GOMF_CHOLESTEROL_BINDING
Mus musculus, MSigDB 2026.2.Mm, GO molecular function

cholesterol binding

Exact source: GO:0015485

Members (52):
Anxa6, Apoa1, Apoa2, Apod, Cd81, Crp, Erlin1, Fabp1, Gpr155, Gramd1a, Gramd1b, Gramd1c, Minar2, Nfe2l1, Ninj2, Npc1, Npc1l1, Npc2, Osbp2, Osbpl10, Osbpl1a, Osbpl2, Osbpl3, Osbpl5, Osbpl6,
Osbpl7, Osbpl8, Pikfyve, Pmp2, Prom2, Ptch1, Scap, Scarb2, Scp2, Sidt1, Slc38a9, Smo, Soat1, Soat2, Star, Stard3, Stard3nl, Stard4, Stard5, Stard6, Sting1, Sult2b1, Syp, Tmem97, Tspo2,
Vdac1, Vdac2
